Gene set: GOBP_REGULATION_OF_DNA_DAMAGE_RESPONSE_SIGNAL_TRANSDUCTION_BY_P53_CLASS_MEDIATOR
Species: Mus musculus
Database: MSigDB 2026.2.Mm, GO biological process
Description: regulation of DNA damage response, signal transduction by p53 class mediator
Exact source: GO:0043516

Members (38):
- Atm (ataxia telangiectasia mutated)
- Ankrd1 (ankyrin repeat domain 1)
- Pttg1ip (pituitary tumor-transforming 1 interacting protein)
- Ddx5 (DEAD box helicase 5)
- Kdm1a (lysine (K)-specific demethylase 1A)
- Cd74 (CD74 antigen (invariant polypeptide of major histocompatibility complex, class II antigen-associated))
- Zmpste24 (zinc metallopeptidase, STE24)
- Spred1 (sprouty protein with EVH-1 domain 1, related sequence)
- Pcbp4 (poly(rC) binding protein 4)
- Pla2r1 (phospholipase A2 receptor 1)
- Cops3 (COP9 signalosome subunit 3)
- Hic1 (hypermethylated in cancer 1)
- Snai2 (snail family zinc finger 2)
- Twist1 (twist basic helix-loop-helix transcription factor 1)
- Atr (ataxia telangiectasia and Rad3 related)
- Dyrk1a (dual-specificity tyrosine phosphorylation regulated kinase 1a)
- Smyd2 (SET and MYND domain containing 2)
- Cdkn2a (cyclin dependent kinase inhibitor 2A)
- Snai1 (snail family zinc finger 1)
- Spred2 (sprouty-related EVH1 domain containing 2)
- Senp2 (SUMO/sentrin specific peptidase 2)
- Trp53 (transformation related protein 53)
- Ing4 (inhibitor of growth family, member 4)
- Pmaip1 (phorbol-12-myristate-13-acetate-induced protein 1)
- Sirt1 (sirtuin 1)
- Zfp385a (zinc finger protein 385A)
- Mif (macrophage migration inhibitory factor (glycosylation-inhibiting factor))
- Yju2 (YJU2 splicing factor)
- Eef1e1 (eukaryotic translation elongation factor 1 epsilon 1)
- Marchf7 (membrane associated ring-CH-type finger 7)
- Mdm2 (MDM2 proto-oncogene)
- Kmt5a (lysine methyltransferase 5A)
- Znhit1 (zinc finger, HIT domain containing 1)
- Sox4 (SRY (sex determining region Y)-box 4)
- Dyrk3 (dual-specificity tyrosine phosphorylation regulated kinase 3)
- Cd44 (CD44 antigen)
- Psmd10 (proteasome (prosome, macropain) 26S subunit, non-ATPase, 10)
- Npm1 (nucleophosmin 1)
